Gene list: opposes
Species: Homo sapiens
Database: Harmonizome dataset GeneRIF Biological Term Annotations
Set type: biological term
Association: gene-biological term associations from literature-supported statements describing functions of genes
Measurement: association by literature curation

Genes (25):
CFTR, AKT1, EDN1, LRIG1, SLC4A4, CDX2, LRIG3, XIAP, TP53, EGFR, WNK1, OTUD7B, PPA1, GUCY2C, HMOX1, ERBB3, STK39, ERBB2, AKT2, NME1, ERBB4, AHCYL1, PRKCA, INPP5D, USP7
